Set: Echovirus E21 VP4
Species: Homo sapiens
Database: Enrichr library Virus-Host PPI P-HIPSTer 2020
Set type: human proteins that interact, or are predicted to interact, with a virus or viral protein
Resource: http://phipster.org/

Genes (15):
ACTA1 ACTB ATM B2M CMAS EGFR GRB2 HLA-DMA NMT1 SQSTM1 SRC STAT1 STAT3 UBC UBD
